# thiol-dependent ubiquitinyl hydrolase activity (GO:0036459)

Organism: Caenorhabditis elegans
Source: WormEnrichr library GO Molecular Function 2018
Set type: genes annotated to a Gene Ontology molecular function

Genes (19):
math-33, T05H10.1, otub-2, F37A4.5, chtb-2, ubh-2, rpn-11, cyk-3, usp-46, ubh-4, usp-5, atx-3, vms-1, cyld-1, josd-1, otub-1, ubh-1, ubh-3, usp28
